fumarate metabolic process
Escherichia coli K-12, Gene Ontology annotations

The chemical reactions and pathways involving fumarate, the anion of trans-1,2-ethenedicarboxylic acid, the diastereoisomer of maleate. It is a key intermediate in metabolism and is formed in the TCA cycle from succinate and converted into malate.

Identifier: GO:0006106
Synonyms: fumarate metabolism
Parent terms: is a dicarboxylic acid metabolic process
Aspect: biological process
Evidence codes: IBA biological aspect of ancestor; IEA electronic annotation

Genes annotated directly (2):
- frdD (fumarate reductase membrane protein FrdD): involved in, IEA
- fumC (fumarase C): involved in, IEA; IBA
